Gene set: GOBP_NEGATIVE_REGULATION_OF_MRNA_METABOLIC_PROCESS
Species: Mus musculus
Database: MSigDB 2026.2.Mm, GO biological process
Description: negative regulation of mRNA metabolic process
Exact source: GO:1903312

Members (116):
- A1cf (APOBEC1 complementation factor)
- Acin1 (apoptotic chromatin condensation inducer 1)
- Adarb2 (adenosine deaminase, RNA-specific, B2)
- Akr1c6 (aldo-keto reductase family 1, member C6)
- Angel2 (angel homolog 2)
- Apobec1 (apolipoprotein B mRNA editing enzyme, catalytic polypeptide 1)
- Arid5a (AT-rich interaction domain 5A)
- Axin2 (axin 2)
- Bag4 (BCL2-associated athanogene 4)
- Boll (boule homolog, RNA binding protein)
- C1qbp (complement component 1, q subcomponent binding protein)
- Celf4 (CUGBP, Elav-like family member 4)
- Cfap161 (cilia and flagella associated protein 161)
- Cirbp (cold inducible RNA binding protein)
- Cryz (crystallin, zeta)
- Csde1 (cold shock domain containing E1, RNA binding)
- Dazl (deleted in azoospermia-like)
- Dhx34 (DExH-box helicase 34)
- Dhx9 (DExH-box helicase 9)
- Dicer1 (dicer 1, ribonuclease type III)
- Dnd1 (DND microRNA-mediated repression inhibitor 1)
- Dyrk1a (dual-specificity tyrosine phosphorylation regulated kinase 1a)
- E2f1 (E2F transcription factor 1)
- Eif4enif1 (eukaryotic translation initiation factor 4E nuclear import factor 1)
- Elavl1 (ELAV like RNA binding protein 1)
- Elavl4 (ELAV like RNA binding protein 4)
- Fam76b (family with sequence similarity 76, member B)
- Fbll1 (fibrillarin-like 1)
- Fus (fused in sarcoma)
- Fxr1 (FMR1 autosomal homolog 1)
- Gdnf (glial cell line derived neurotrophic factor)
- Hnrnpa0 (heterogeneous nuclear ribonucleoprotein A0)
- Hnrnpa2b1 (heterogeneous nuclear ribonucleoprotein A2/B1)
- Hnrnpab (heterogeneous nuclear ribonucleoprotein A/B)
- Hnrnpc (heterogeneous nuclear ribonucleoprotein C)
- Hnrnpd (heterogeneous nuclear ribonucleoprotein D)
- Hnrnpk (heterogeneous nuclear ribonucleoprotein K)
- Hnrnpl (heterogeneous nuclear ribonucleoprotein L)
- Hnrnpu (heterogeneous nuclear ribonucleoprotein U)
- Igf2bp1 (insulin-like growth factor 2 mRNA binding protein 1)
- Igf2bp2 (insulin-like growth factor 2 mRNA binding protein 2)
- Igf2bp3 (insulin-like growth factor 2 mRNA binding protein 3)
- Ikbke (inhibitor of kappaB kinase epsilon)
- Jak2 (Janus kinase 2)
- L1td1 (LINE-1 type transposase domain containing 1)
- Larp1 (La ribonucleoprotein 1, translational regulator)
- Larp4b (La ribonucleoprotein 4B)
- Lrpprc (leucine-rich PPR-motif containing)
- Mapkapk2 (MAP kinase-activated protein kinase 2)
- Meioc (meiosis specific with coiled-coil domain)
- Mettl14 (methyltransferase 14, N6-adenosine-methyltransferase subunit)
- Mettl16 (methyltransferase 16, N6-methyladenosine)
- Mir466l (microRNA 466l)
- Mtor (mechanistic target of rapamycin kinase)
- Myd88 (myeloid differentiation primary response gene 88)
- Nbas (neuroblastoma amplified sequence)
- Nicol1 (NELL2 interacting cell ontogeny regulator 1)
- Noct (nocturnin)
- Npm1 (nucleophosmin 1)
- Nrde2 (nrde-2 necessary for RNA interference, domain containing)
- Pabpc1 (poly(A) binding protein, cytoplasmic 1)
- Paip1 (polyadenylate binding protein-interacting protein 1)
- Pcbp4 (poly(rC) binding protein 4)
- Pkp1 (plakophilin 1)
- Pkp3 (plakophilin 3)
- Prrc2a (proline-rich coiled-coil 2A)
- Prrc2b (proline-rich coiled-coil 2B)
- Ptbp1 (polypyrimidine tract binding protein 1)
- Ptbp3 (polypyrimidine tract binding protein 3)
- Qki (quaking, KH domain containing RNA binding)
- Rbm10 (RNA binding motif protein 10)
- Rbm20 (RNA binding motif protein 20)
- Rbm24 (RNA binding motif protein 24)
- Rbm38 (RNA binding motif protein 38)
- Rbm42 (RNA binding motif protein 42)
- Rbm46 (RNA binding motif protein 46)
- Rbm47 (RNA binding motif protein 47)
- Rbmxl1 (RNA binding motif protein, X-linked like-1)
- Rnps1 (RNA binding protein with serine rich domain 1)
- Sap18 (Sin3A-associated polypeptide 18)
- Secisbp2 (SECIS binding protein 2)
- Sfswap (splicing factor SWAP)
- Slc11a1 (solute carrier family 11 (proton-coupled divalent metal ion transporters), member 1)
- Slirp (SRA stem-loop interacting RNA binding protein)
- Srsf1 (serine and arginine-rich splicing factor 1)
- Srsf10 (serine and arginine-rich splicing factor 10)
- Srsf4 (serine and arginine-rich splicing factor 4)
- Srsf6 (serine and arginine-rich splicing factor 6)
- Srsf7 (serine and arginine-rich splicing factor 7)
- Srsf9 (serine and arginine-rich splicing factor 9)
- Stat3 (signal transducer and activator of transcription 3)
- Syncrip (synaptotagmin binding, cytoplasmic RNA interacting protein)
- Taf15 (TATA-box binding protein associated factor 15)
- Tardbp (TAR DNA binding protein)
- Tent4a (terminal nucleotidyltransferase 4A)
- Tent4b (terminal nucleotidyltransferase 4B)
- Tent5a (terminal nucleotidyltransferase 5A)
- Tent5b (terminal nucleotidyltransferase 5B)
- Tent5c (terminal nucleotidyltransferase 5C)
- Tent5d (terminal nucleotidyltransferase 5D)
- Thrap3 (thyroid hormone receptor associated protein 3)
- Tirap (toll-interleukin 1 receptor (TIR) domain-containing adaptor protein)
- Tob1 (transducer of ErbB-2.1)
- Tra2b (transformer 2 beta)
- Traf2 (TNF receptor-associated factor 2)
- Traf3ip2 (TRAF3 interacting protein 2)
- Traf5 (TNF receptor-associated factor 5)
- U2af2 (U2 small nuclear ribonucleoprotein auxiliary factor (U2AF) 2)
- Upf3a (UPF3 regulator of nonsense transcripts homolog A (yeast))
- Vegfa (vascular endothelial growth factor A)
- Vip (vasoactive intestinal polypeptide)
- Ybx1 (Y box protein 1)
- Ybx2 (Y box protein 2)
- Zar1 (zygote arrest 1)
- Zc3h14 (zinc finger CCCH type containing 14)
- Zfp36 (zinc finger protein 36)
